Organism: Homo sapiens
Source: Enrichr library Elsevier Pathway Collection
Set type: genes taking part in a curated pathway
Resource: http://www.transgene.ru/disease-pathways/

Genes (17):
- ACACA (acetyl-CoA carboxylase alpha)
- ACACB (acetyl-CoA carboxylase beta)
- ACOX1 (acyl-CoA oxidase 1)
- AGPAT2 (1-acylglycerol-3-phosphate O-acyltransferase 2)
- FASN (fatty acid synthase)
- LEP (leptin)
- LPL (lipoprotein lipase)
- PLIN1 (perilipin 1)
- PLIN4 (perilipin 4)
- PLIN5 (perilipin 5)
- PPARA (peroxisome proliferator activated receptor alpha)
- PPARG (peroxisome proliferator activated receptor gamma)
- RETN (resistin)
- SLC2A4 (solute carrier family 2 member 4)
- SREBF1 (sterol regulatory element binding transcription factor 1)
- UCP2 (uncoupling protein 2)
- UCP3 (uncoupling protein 3)

Gene set: Familial Partial Lipodystrophy Type 4 Progression (Hypothesis)
